Organism: Homo sapiens
Source: Harmonizome dataset GeneSigDB Published Gene Signatures
Set type: PubMedID
Association: gene-PubMedID associations by PubMedID of publication reporting gene signature
Measurement: association by data aggregation

Genes (18):
ACADM, ATP1B1, CA4, CBR1, CD1D, DDC, DNAJB9, GSTA1, NDRG4, NIT2, PACSIN2, RAMP2, RCAN2, RRAGD, SCP2, SPTA1, TENT4B, YTHDF2

Gene list: 19325563-Table3
Study: PMID:19325563
Link: http://genesigdb.org/genesigdb/signaturedetail.jsp?signatureId=19325563-Table3
